# double-stranded DNA 5'-3' DNA exonuclease activity

Organism: Gallus gallus
Source: Gene Ontology annotations
Aspect: molecular function
Evidence codes: IEA electronic annotation

Catalysis of the sequential cleavage of mononucleotides from a free 5' terminus of a double-stranded DNA molecule.

Genes annotated directly (1):
- EXO1 (exonuclease 1): enables, IEA

Identifier: GO:0051908
Synonyms: double-stranded DNA 5'-3' exodeoxyribonuclease activity
Parent terms: is a double-stranded DNA exodeoxyribonuclease activity; is a 5'-3' DNA exonuclease activity
